Organism: Homo sapiens
Source: miEAA, miRPathDB GO Biological process mature

microRNAs (3):
hsa-miR-206, hsa-miR-34a-5p, hsa-miR-155-5p

microRNA set: apoptotic cell clearance
